# negative regulation of gastrin-induced gastric acid secretion

Organism: Bos taurus
Source: Gene Ontology annotations
Aspect: biological process
Evidence codes: IBA biological aspect of ancestor

Any process that stops, prevents or reduces the frequency, rate or extent of gastrin-induced gastric acid secretion.

Genes annotated directly (1):
- SCT (secretin): involved in, IBA

Identifier: GO:1903640
Synonyms: down regulation of gastrin-induced gastric acid secretion; down-regulation of gastrin-induced gastric acid secretion; downregulation of gastrin-induced gastric acid secretion
Parent terms: is a negative regulation of gastric acid secretion; is a regulation of gastrin-induced gastric acid secretion
Regulates: negatively regulates gastrin-induced gastric acid secretion
